FAM86C1P (Homo sapiens): relations recorded in curated interaction databases

FAM86C1P interacts with AIRIM (IntAct/BioGRID) [PMID 32296183]; ANKS1A (BioGRID) [PMID 32296183]; BCAS2 (IntAct/BioGRID) [PMID 32296183]; CDKN2D (IntAct/BioGRID) [PMID 32296183]; CDR2L (IntAct/BioGRID) [PMID 32296183]; COL8A1 (IntAct/BioGRID) [PMID 32296183]; CRACR2A (IntAct/BioGRID) [PMID 32296183]; CSNK2B (IntAct/BioGRID) [PMID 32296183]; CTTNBP2 (IntAct/BioGRID) [PMID 32296183]; DOK6 (IntAct/BioGRID) [PMID 32296183]; EEF2KMT (BioGRID) [PMID 23349634]; FAM86B1 (BioGRID) [PMID 33961781]; GPSM3 (IntAct/BioGRID) [PMID 32296183]; HNF4A (BIND) [PMID 14988562]; HNRNPF (IntAct/BioGRID) [PMID 32296183]; KRT26 (IntAct/BioGRID) [PMID 32296183]; KYNU (IntAct/BioGRID) [PMID 32296183]; MAGED4 (IntAct/BioGRID) [PMID 32296183]; MAGED4B (IntAct/BioGRID) [PMID 32296183]; NT5C3A (BioGRID) [PMID 33961781]; PCSK5 (IntAct/BioGRID) [PMID 32296183]; POU4F2 (IntAct/BioGRID) [PMID 32296183]; SAT1 (IntAct/BioGRID/HPRD) [PMID 16189514, 32296183]; SEPHS2 (BioGRID) [PMID 33961781]; SFN (BioGRID) [PMID 33961781].
FAM86C1P interacts with SMYD1 (IntAct/BioGRID) [PMID 32296183]; SPG21 (IntAct/BioGRID) [PMID 32296183]; TRAF1 (IntAct/BioGRID) [PMID 25416956]; VENTX (IntAct/BioGRID) [PMID 32296183]; YWHAB (BioGRID) [PMID 33961781]; YWHAE (BioGRID) [PMID 33961781]; YWHAG (BioGRID) [PMID 33961781]; YWHAH (BioGRID) [PMID 33961781]; YWHAQ (BioGRID) [PMID 33961781]; YWHAZ (BioGRID) [PMID 33961781]; ZBTB39 (BioGRID) [PMID 33961781].